# optic furrow

Organism: Danio rerio
Source: ZFIN single-gene phenotypes, by affected structure or process
Aspect: zebrafish anatomy

Groove that is in the ventral optic cup remnant of the optic fissure.

Genes whose perturbation gives this phenotype (12):
- afap1l2 (actin filament associated protein 1 like 2): (closure incomplete) AB + MO2-afap1l2 ZDB-PUB-181207-29; (increased amount) AB + MO2-afap1l2 ZDB-PUB-181207-29; (increased distribution) AB + MO2-afap1l2 ZDB-PUB-181207-29; 5 more
- armc9 (armadillo repeat containing 9): (closure incomplete) WT + CRISPR3-armc9 + CRISPR4-armc9 ZDB-PUB-170621-14; (closure incomplete) WT + CRISPR1-armc9 + CRISPR2-armc9 ZDB-PUB-170621-14
- chsy1 (chondroitin sulfate synthase 1): (open) WT + MO2-chsy1 + MO4-tp53 ZDB-PUB-101209-20; (open) WT + MO1-chsy1 ZDB-PUB-101209-20
- emx2 (empty spiracles homeobox 2): (basement membrane increased amount) AB + CRISPR8-emx2 ZDB-PUB-230226-47
- kif14 (kinesin family member 14): (closure incomplete) kif14<sa24165/sa24165> ZDB-PUB-181103-10
- lama1 (laminin subunit alpha 1): (malformed) lama1<uw1/uw1> ZDB-PUB-160625-6
- npas4l (neuronal PAS domain protein 4 like): (basement membrane present) npas4l<m378/m378> ZDB-PUB-160917-5; (basement membrane disassembly delayed) npas4l<m378/m378> ZDB-PUB-160917-5
- pax2a (paired box 2a): (decreased amount) pax2a<tu29a/tu29a> ZDB-PUB-200625-2; (basement membrane increased amount) pax2a<tu29a/tu29a> ZDB-PUB-200625-2; (open) AB + MO4-pax2a ZDB-PUB-181207-29; 14 more
- ptch2 (patched 2): (open) ptch2<au1/au1> ZDB-PUB-121130-16
- slbp (stem-loop histone mRNA binding protein): (closure incomplete) slbp<rw440/rw440> ZDB-PUB-140812-8
- tln1 (talin 1): (basement membrane increased distribution) tln1<hi3093Tg/hi3093Tg> ZDB-PUB-160917-5; (basement membrane disassembly disrupted) tln1<hi3093Tg/hi3093Tg> ZDB-PUB-160917-5; (basement membrane present) tln1<hi3093Tg/hi3093Tg> ZDB-PUB-160917-5
- unm_au3: (open) unm_au3<au3/au3> ZDB-PUB-121130-16

Identifier: ZFA:0005491
Parent terms: is a anatomical entity; is a groove; part of eye
